Factor: Gata4 (GATA binding protein 4)
Species: Mus musculus
Database: ChIP-Atlas target genes
Method: ChIP-seq peaks within 1 kb of the transcription start site, averaged over public experiments; at most 1,000 genes are listed

Genes ranked by mean peak score (1000):
Ttc32, Tcf3, Got1, Ticam1, Mylk3, Sspn, Spty2d1, Tedc2, Slc25a23, Srsf1, Mrps17, Asmt, Man1b1, Zc3h6, Npc2, Isca2, Sde2, Ints2, Ttc13, Arv1, Atg4d, Cpox, Pik3r2, Vstm2l, Ap5s1,
Lsm4, Fbxo11, Rdm1, Alkbh3, BC003965, Galk2, Cops2, Atf3, Gorasp2, Pop7, Oasl1, Mon1b, U2surp, Ndufs2, Nup85, Clcn3, Ncbp3, Ift46, Rasal1, Rnasek, Nyx, Eif3d, Zfp426, Lcmt1, Fubp3,
Ccdc63, Dnajb6, Nucb1, Ccng2, Stk40, Mcph1, Gjc2, Arid1a, Pcgf1, Psmc6, Calm2, Sec61b, Alg2, Asl, Dcaf11, Tnfaip1, Ift20, Gpn3, Fam216a, Tyw1, Asah1, Sbds, Slc35b1, Mcm7, Ap4m1,
Top2a, Ap1m1, Eftud2, Dnaaf19, Vkorc1, Ddx19a, Gdpd1, Dynlt2a2, Dynlt2a3, Spink4, Cox16, Poc5, Sfpq, Zfp949, Derl1, Tsn, Mrpl11, Incenp, Ankrd1, Ndufa9, Tmpo, Ahctf1, Psmb2, Tbcel, Tcte3,
Trip12, Fbxo36, Hnrnpl, Ywhaz, Hnrnph1, Mllt3, Fbxo42, Mri1, Tmx4, Diaph3, Lyl1, Zwilch, Rpl4, Smim11, Gaa, Rexo1, Ddx41, Cactin, Gata6, Cuedc2, Gabarap, Mphosph6, Polr1f, Ermard, Ermardl2,
Akr1b1, Mpnd, Rnpc3, Pemt, Ctcf, Atad5, Atf6, Cdca7, Pbld2, Hnrnph3, Dhrs7, Gadd45a, Hjurp, A730008H23Rik, Sulf1, Ablim1, Ak1, Stap2, Rpl10a, Cox7a1, Hint1, Mvk, Mmab, Nudt18, Ska2,
Prr11, Zfp655, Slmap, Aldh3a2, Ppp6c, Atf1, Cdipt, Adpgk, Immt, Kntc1, Fam178b, Xrcc1, Hspa9, Pdss1, Diaph1, Por, Pinlyp, Rpl37, Depdc1b, Vps37c, Rps26, Polr1has, Polr1h, Tnni1, Erln,
Tars1, Zfp146, Nup35, Ptrhd1, Cenpo, Zfp112, Tfam, Dennd6b, Fpgs, Tecr, Cyb5b, Kxd1, Ermardl1, Ccni, 2010109A12Rik, Hic1, Gmps, Cdiptos, Rsrc2, Sh3tc1, Dtwd2, Hnrnpa1, Cbx5, Cdk5r2, Hint3,
Mrps14, Edn1, Tinf2, Ino80c, Zfpl1, Cdca5, Rrp1, Dcp1a, Hes1, Dab2, Cdk11b, Pprc1, Zfp707, Ctnna3, Rnf19a, Retreg1, Otud6b, Zfp846, Rraga, Rab40c, Zdhhc24, Actn3, Tmem101, Tex30, Kctd9,
Cdca2, Rhot1, Spa17, Siae, Mrps18c, Helq, Cryzl1, Cul5, Ifrd2, Pvr, Nudt15, Churc1, Cryab, Sema4b, Cutc, Cox15, Zfp607b, AW549877, Phf5a, Aco2, Ccdc117, Snrnp25, Srp54c, Srp54b, Pde4b,
Zbtb21, Kmt2a, Zfp869, Sft2d1, Kbtbd7, Selenom, Klf15, Polr2e, Ccnt1, Itsn1, Hoxd8, Racgap1, Creld2, Alg12, Nme7, Blzf1, Pla2g15, Nfatc2ip, Entpd6, Srcap, Spopl, Mrpl35, Crlf3, Herpud1, Mybphl,
Arl6ip1, Ip6k2, Gpr108, 1700025G04Rik, Tcea1, Pkp4, Aldh9a1, Lrch4, Rbm39, Inf2, Farsa, Gm46430, Degs1, Arsa, Pkm, Runx1t1, Zfp280b, Me2, Nuf2, Dazap1, Gm4925, Arl1, Ing1, Med26, Asf1b,
Cks2, Xrcc6, Desi1, Riok2, Cdc42bpb, Dnajc19, Uba7, Adcy6, Exosc2, Calhm5, Gbf1, Zdhhc17, Nedd1, Hscb, Chek2, Prdm9, Cltc, Rangap1, Cd274, Ndel1, Ino80, Mef2d, Serinc4, Hypk, Adk,
Fam219a, Dnai1, Rab5a, Oxsm, Nvl, Trappc9, Cyp51, Runx1, Polq, Serbp1, Ccny, Nudt13, Phykpl, Rad51, Ankrd40, Scrn2, Ostc, 4930563E22Rik, Polg, Tbc1d10b, Nup133, Mylpf, Crem, Glipr1, Ttbk2,
Rab5b, Bnip3l, Pef1, Zfp953, Abhd4, Fbxo7, Hhex, Arhgef17, Cpsf1, Specc1, Get1, Dennd2c, Ranbp2, Kif15, 1110059G10Rik, Lrrc39, Mapk7, Txnl4b, Ormdl3, Dhx38, Ddx56, Rmdn2, Fdxr, Tpx2, Sfi1,
Ap3m1, Tbc1d17, Akt1s1, Ccdc174, Supt7l, Slc4a1ap, Rpl19, Kif2c, Btbd9, Dad1, Mynn, Arhgef1, Bod1, Aacs, Rab13, Faim, Sptb, Tada3, Arpc4, Lbr, Pdhb, Epha3, Tex261, Cgrrf1, Susd1,
Cstf3, Ddx24, Mtpap, Bmpr1a, U2af1, Mlst8, Fech, Hacl2, Surf6, Rps29, Cog2, Birc5, Srpra, Rps27rt, Foxred1, Tnfrsf22, Ttk, Spata4, Alpk3, Ccdc50, Cenpa, Popdc2, Taf3, Rnf166, Ctu2,
Zdhhc7, Akirin1, Fam227a, Elovl5, Rpl41, Utp3, Gcc2, Plk2, Pak1ip1, Med31, Dynlt2b, Pdcl, Snrnp35, Atp6v0a1, Tfrc, Lrp10, Rabgef1, Nicn1, Gpx4, Zfp623, Smad5, Hmgb2, Mtf2, Ppm1k, Gm45871,
Sesn3, Hmbs, Mrtfb, Cyth1, Psat1, Sema3a, Braf, Lima1, Parvb, Luc7l, Mfap3l, Mpp7, Pgap2, Nup98, Zfp609, Idh1, Rpl3, Dars2, Rack1, Ublcp1, Smim14, Rad51ap1, Ferry3, Kdm3a, Pkdcc,
Ckap2, Zcchc24, Ddit3, Ccdc88a, Ppp1r3c, Zfp867, Yif1b, Prmt5, Ssu72, Dux, Mvb12a, Irf9, Timm22, Asb1, Tomm70a, Asxl2, Hsd17b4, Crk, Pyroxd1, Noct, Dhx8, Gga1, Commd1, Serac1, Gtf2h5,
Stk25, Bzw1, Rasgrp3, Traip, Cstf1, Aurka, Tcaim, Clasp1, Hnrnpr, Cs, Ints9, Hmbox1, Glrx5, Nudcd3, Skic3, Arsk, Tes, Cox7c, Tnnt2, Zfpm1, Sirt2, Nfkbib, 2310033P09Rik, Sfxn5, Kcnj2,
Il11ra1, Prcp, Ddias, Isca1, Cdk20, Ube2c, Cdca8, Airim, Wdr46, Pfdn6, Arrb2, Sptbn1, Zfp963, Ttc41, Hsp90b1, Tmub2, Secisbp2l, Zgrf1, Larp7, Gcfc2, Ccdc110, Osbp, Fra10ac1, Ssr1, Rab5c,
Zfp180, Stx5a, Vps33b, Sgo1, Arnt, Srsf11, Pdcd2l, Tbck, Aimp1, Dguok, Pirt, Eapp, Fzr1, C3ar1, Inka1, Arrdc4, Tbc1d15, Rfc1, Tigar, Utp6, Tlcd3a, Tex14, Nat10, Zc3hc1, Ppil4,
Espl1, Bloc1s4, Anapc15, Josd1, Slc19a2, H2ax, Cops4, Ripor3, Tef, Nudcd2, Mphosph8, Folr1, Cacna1c, Atad2, Ccdc148, Gm5165, Tns3, Tbc1d14, Gan, Eprs1, Glg1, Rps27a, Clhc1, Zfp91, Lpxn,
Ddx49, Cope, Sdad1, Chkb, Atl2, H2bc15, H2ac15, Cenpf, Ptpn11, Eif2ak3, Otud5, Ammecr1l, Tmem39b, Aptx, Dcaf15, Rras2, Pdhx, Apip, Cep120, Pzp2, Hmgb1, Katnb1, Lrrc40, Tgfbr3, Snapin,
Proser1, Ppp1r10, Nhlrc3, Calm3, Cdadc1, Gm2237, Gtpbp4, Rpa2, Kyat3, Rint1, Mia2, Ap1g1, Ankrd24, Gm13285, Fbxo21, Zfp54, Pm20d2, Cab39, Ccar2, Slc16a1, Pcbp2, Znhit2, H2bc6, Nqo2, Zfp595,
Aebp2, Cenpu, Akap10, Rrm1, Supv3l1, Ndufs5, Cdk1, Icam4, Tfpi, Ect2, Ccna2, Sp1, Unc5b, Tmem260, Nppb, Sirt6, Tal1, Pet117, Kat14, Plekhm3, Slc16a13, Nlk, Snrpc, Kdg4, Pgm2l1,
Nbn, Hikeshi, Upf2, Mcat, Bltp2, Jun, Plin3, Cat, Cish, Pskh1, Spry1, Med23, Coq10b, Map2k2, Suclg1, Atosa, Cstf2t, Brpf1, Fadd, Tubd1, Rps6kb1, Gins3, Nucks1, Slc17a4, Lactb2,
Smpx, Rnf44, H2bc12, H2ac12, Atp5mc3, Hbp1, Eva1c, Isyna1, Kif23, Atp6v1f, Wdr20, Chd8, Sgo2a, Zwint, Zfat, Sf3a2, Scamp4, Plekhj1, Adat3, Impact, Apoa2, Psmf1, Plaa, Taf9, Sgms1,
Rad17, Nol8, Cenpp, Ak6, Rpl9, Lias, Ndrg3, Zfp148, Gpr19, Tatdn3, Nsl1, Stx16, Htra2, Gabpb2, Arih1, Ppp1r3b, Eif1ad, Banf1, Gtf3c6, Coq7, Ilrun, Nek1, Baz1b, Sec24a, Zfp866,
Hmmr, Gse1, Gemin4, Dbil5, Bet1, Eef1akmt2, Dpy30, Fbxo16, Matcap1, Tek, Esyt2, Usp2, Mrpl17, Homer1, Rap2a, Dhx16, Zfand2a, Smc2, Fnbp4, Crbn, Mis12, Derl2, Trim7, Isoc2a, Stat3,
Slc33a1, Nufip2, Polr3k, Ppig, Ttc39a, Cds2, Smarcd3, Tmbim6, Chmp7, Pcgf5, Fbxo5, Immp2l, Abhd8, Polr3f, Dzank1, Cep55, Zfp369, Ccnb2, Ctdsp2, Fmc1, L3hypdh, Jkamp, Cyp46a1, Spag9, Ccdc107,
Sh3gl1, Smpd5, Il6st, Rubcn, Gm826, Cnot3, Cnot6l, Mrps18b, Ankle2, Ppp1r12a, Saraf, Ccar1, Bag3, Limk1, Utp15, Ankra2, Sphk2, Stn1, Ppp1r8, Mrpl52, Rpl27, Zfp260, Them6, Dusp6, Wdr73,
Eif3c, Fancd2, Emc3, Stag1, Xrcc4, Tmem167, Ndc80, Qtrt2, Ccdc191, Oasl2, Atf7ip, Ift70b, Ing4, Pex3, Adat2, Slx4ip, Rnf8, Mkks, Rps19, Mapk6, Ell2, Mrpl21, Ighmbp2, Ogfod1, Nudt21,
Appl2, Slc3a2, Prkar1a, Rnf7, Ebf2, Uri1, Bag4, Chgb, Zfp809, Trip13, Brd9, Ilf3, Postn, Kmt2d, Kifc1, Schip1, 3425401B19Rik, Mastl, Oip5, Nusap1, Kbtbd8, Fbxw7, Inpp4a, Smc6, Secisbp2,
Rpl18, Gen1, 2610042L04Rik, Utp25, Cdk19, Tpp2, Erc1, Trim59, Dolpp1, Ints7, Dtl, G2e3, Zfp790, Trp53bp1, Dpp8, Zfp628, Washc1, Ndufa6, Gm13290, Gm13289, Wdr37, Pitrm1, Pacsin2, Itgb3bp, Efcab7,
Ptdss2, Nt5dc3, Zzz3, Sh2b1, Asb7, Ptp4a1, Map9, Heca, Vamp4, Aftph, Kif11, Zfp473, Vrk3, Sack1d, Acin1, Hps5, H1f4, Gtf2h1, Cdc25c, Map1lc3a, Parpbp, Nup37, Zfp317, Wsb1, Tbk1,
Mbnl1, Tob2, Prep, Mt1, Mlip, Anapc10, Abcf2, Abce1, Rbmxl1, Lrr1, H2bc4, Plk1, Scnm1, Lysmd1, Hsd17b7, Rpl13, Galnt11, Fnbp1l, Zc3h3, Nfe2l2, Srek1ip1, Pkd2l2, Cwc27, Gstz1, Mto1,
Palb2, Dctn5, Rnf31, Psme2, Napepld, Knl1, Zfp729a, Kif18b, Hk1, Dennd6a, Tspan14, Txndc12, Sass6, Btf3l4, Lcmt2, Xtbd1, Mapda, Dcp1b, Eif4ebp1, Casp2, Smndc1, Nsfl1c, Pnn, Mybl2, Tfpt,
Prpf31, Tmem131, Rbm25, Ppox, Acaa2, Srprb, Zfp207, Tbc1d5, Gatad2a, M6pr, Trmt10a, Cyrib, Arsb, Myl4, Cdc27, 2010315B03Rik, Cmc2, Cenpn, H2ac6, Map2k7, Mrpl4, H4c14, Mdc1, Gmfb, Drg2
